Hyperandrogenism
Homo sapiens, Harmonizome dataset HuGE Navigator Gene-Phenotype Associations

Set type: phenotype
Association: gene-phenotype associations by automated GWAS curation
Measurement: genetic association by text-mining

Genes (48):
- AR (androgen receptor)
- THADA (THADA armadillo repeat containing)
- CYP19A1 (cytochrome P450 family 19 subfamily A member 1)
- H6PD (hexose-6-phosphate dehydrogenase/glucose 1-dehydrogenase)
- SORBS1 (sorbin and SH3 domain containing 1)
- SLC22A1 (solute carrier family 22 member 1)
- TNF (tumor necrosis factor)
- PPARG (peroxisome proliferator activated receptor gamma)
- IL6 (interleukin 6)
- FSHR (follicle stimulating hormone receptor)
- LHCGR (luteinizing hormone/choriogonadotropin receptor)
- CYP11A1 (cytochrome P450 family 11 subfamily A member 1)
- ACE (angiotensin I converting enzyme)
- SDC3 (syndecan 3)
- SRD5A1 (steroid 5 alpha-reductase 1)
- STK11 (serine/threonine kinase 11)
- GAD2 (glutamate decarboxylase 2)
- ADIPOQ (adiponectin, C1Q and collagen domain containing)
- INS (insulin)
- ENPP1 (ectonucleotide pyrophosphatase/phosphodiesterase 1)
- HSD3B2 (hydroxy-delta-5-steroid dehydrogenase, 3 beta- and steroid delta-isomerase 2)
- HSD11B1 (hydroxysteroid 11-beta dehydrogenase 1)
- R3HCC1 (R3H domain and coiled-coil containing 1)
- IRS1 (insulin receptor substrate 1)
- PON1 (paraoxonase 1)
- IL18 (interleukin 18)
- STS (steroid sulfatase)
- CYP21A2 (cytochrome P450 family 21 subfamily A member 2)
- FEM1A (fem-1 homolog A)
- CAPN10 (calpain 10)
- MC4R (melanocortin 4 receptor)
- CYP17A1 (cytochrome P450 family 17 subfamily A member 1)
- TNFRSF1B (TNF receptor superfamily member 1B)
- IL6ST (interleukin 6 cytokine family signal transducer)
- INSR (insulin receptor)
- GNRH1 (gonadotropin releasing hormone 1)
- IGF2 (insulin like growth factor 2)
- FTO (FTO alpha-ketoglutarate dependent dioxygenase)
- F13A1 (coagulation factor XIII A chain)
- PAPSS2 (3'-phosphoadenosine 5'-phosphosulfate synthase 2)
- ADRB3 (adrenoceptor beta 3)
- WFS1 (wolframin ER transmembrane glycoprotein)
- SHBG (sex hormone binding globulin)
- NR3C1 (nuclear receptor subfamily 3 group C member 1)
- KCNJ11 (potassium inwardly rectifying channel subfamily J member 11)
- AKR1C3 (aldo-keto reductase family 1 member C3)
- IL6R (interleukin 6 receptor)
- SULT2A1 (sulfotransferase family 2A member 1)
